Transcription factor: HMX3 (H6 family homeobox 3)
Species: Homo sapiens
Database: ChEA3 tissue library, brain
Content: genes co-expressed with the factor in samples of this tissue

Co-expressed genes (300):
RP3-406A7.5, USP35, SPEF1, AC007562.1, GDI2P1, PRELID3BP3, UBA52P3, RPS6P22, SYCE3, SLC9A2, CORO7, RP11-446E24.4, SNX18, RPSAP55, NDUFB4P12, FZD6, CTD-3199J23.6, RPL23AP59, MAP2K5, AC079776.4, GTF2H4, FEV, SLIT1, NTN1, FRS3,
SRPX, RPS2P4, PALM3, AP000580.1, YWHAZP5, ERICH2, GDF7, ADISSP, SMAD6, METTL4, IDNK, CYP1B1, SIX2, RPL12P32, RPL23AP38, AC073610.5, AC069154.4, CTD-2132N18.3, RP11-353H3.1, IER2, RPL7P20, RP11-395C3.1, RBMXP2, TBC1D29P, POP1,
MTA2, MYADM, ROPN1L, NKX1-1, FAM234A, RP11-389O22.5, UQCC5, BOLA1, TRIP6, BOLA3P3, CPXM2, HPS6, RP11-162G10.1, DBN1, TRIL, CCDC33, RP11-382N13.1, P4HA3, ADGRE5, RPS15AP1, ZNF467, STK40, DCDC2, ZGPAT, PAGR1,
ZNF683, RALGPS2, PLPPR3, NR4A3, ISCA2, EFNA2, RPS15P5, PLP2, LRRC3C, EFNB3, UBTFL9, CTD-3092A11.1, CYB561D1, KCNK16, C1QTNF2, SPRR1A, RPS10P5, TRAM1L1, RPL5P6, MSX1, GOLGA2P10, UNC50, RP11-281O15.7, RPL6P8, AGER,
PKN1, RP4-796I17.5, MTND5P12, TUBB3, SKIC2, SPON1, HNRNPUL1, RPL17P22, CHPF, MRPL1, FSBP, KIF26A, FJX1, CDC42EP3, ZNF536, H4C1, RBBP4P5, AGFG2, RP11-48B14.1, EEF1A1P30, LEO1, ERAP1, SURF4, EEF2, BMP2,
NXPH4, RP11-333A23.2, UBOX5, DPYSL5, LLGL1, SBK1, TUBB2B, SHARPIN, CFAP184, FSCN1, ZSCAN2, RPL36AP39, ABC13-47656900H15.1, RP11-242C24.2, ZNF787, YBX1, CACNA1H, RP11-398J16.1, GFER, THTPA, YKT6, CYP8B1, INO80B-WBP1, RPN1, RPL13AP25,
RPSAP54, ENTR1, GRIN2D, BAG6, H1-10, SF3A2, GPC2, POLL, NPM1P46, CACNG4, RP11-157F20.1, TTYH3, RP5-988G15.1, FKRP, CRB2, EPHB3, DPYSL3, ZMIZ1, CELF3, NADSYN1, SLC75A1, PABPC5, PAK4, IFI44, RPS7P3,
CYFIP1, ADAMTS15, BCL7C, KCNH6, RPL5P8, RPL9P7, ACP6, SCRIB, HOXD3, CTD-2550O8.7, MAP3K12, AP3D1, SREBF2, AVP, KDM6B, MAP6, RSPO1, DNASE1L1, MAB21L2, CRMP1, RPL15P20, OBSL1, SESN2, STX18, ANTXR1,
LTB4R, STRN4, AGRN, MANBA, RBM47, RPSAP19, ALKBH5, NUCKS1P1, RP11-401E9.3, C2CD5, CHST11, FBRSL1, FADS2, NTRK2, MLLT1, FERMT3, ZFTA, APC2, JUN, EPN1, NELFE, VANGL2, PIEZO2, SENP3, SIRT3,
NPM1P25, H1-0, IGLON5, NNAT, RP11-214O14.1, HCFC1, TMOD3, CFC1B, NHSL3, SDK2, MGAT4B, TRAF7, AP3S2, PHF8, CELSR3, MAZ, C1QTNF6, CTNNBL1, RALY, FXR2, TEX10, UBA1, P2RX3, SHISA3, SMARCA4,
SIRT6, WASH7P, ISCA1P4, MMP15, RPL7P23, TTC28, CD99, RCN1, BEND5, RP1-37E16.12, GTF2IRD2P1, DDR1, SDF4, AC073264.10, RP3-507I15.1, TMEM132E, MVD, SPATA31A7, ZBED4, YBX1P10, TRIM28, PPIL2, SLC17A8, STX2, RP11-574K11.31,
SMPD3, RPS26P47, EML1, C1QTNF4, EEF1B2P2, ROBO3, RP11-734J24.1, KIAA1210, HK2, CACFD1, CTSLP2, MARCKSL1, RPS19BP1, SGCE, RPL5P30, RPL12P37, BCL9L, MTRNR2L10, PLXNA1, NR2F1, ZNF513, PTPRS, IFITM2, VAT1, ISLR2
